PD148246
Homo sapiens, Probes & Drugs

Targets (5):
- EP300 (EP300 lysine acetyltransferase): biochemical pActivity 5.21
- IMPDH2 (inosine monophosphate dehydrogenase 2): biochemical pActivity 5.68
- KAT2A (lysine acetyltransferase 2A): biochemical pActivity 5.43
- RTT109: biochemical pActivity 5.18
- IMPDH1 (inosine monophosphate dehydrogenase 1): biochemical pActivity 5.07
